Organism: Mus musculus
Source: Enrichr library Azimuth 2023
Set type: marker genes of a cell type
Resource: https://azimuth.hubmapconsortium.org/

Genes (9):
Pigk, Crym, Zfp804b, Tox, St6galnac3, Robo1, Galntl6, Tafa1, Sgcz

Set: Mouse Motor Cortex-cluster-Layer 5 Glutamatergic Neuron, Extratelencephalon-Projecting 1
